# mitochondrial complex V (ATP synthase) deficiency nuclear type 4A

Organism: Rattus norvegicus
Source: Alliance of Genome Resources disease annotations
Evidence codes: IEA electronic annotation

A mitochondrial complex V (ATP synthase) deficiency nuclear type 4 characterized by infantile onset of poor feeding and failure to thrive that may resolve spontaneously or progress to include developmental delay with impaired intellectual development and movement abnormalities that has material basis in autosomal dominant inheritance.

Associated genes (1):
- Atp5f1a (ATP synthase F1 subunit alpha): implicated via orthology, IEA based on ATP5F1A (Hsa)

Identifier: DOID:0070461
Synonyms: MC5DN4A
Parent terms: is a autosomal dominant disease; is a mitochondrial complex V (ATP synthase) deficiency nuclear type 4
